# hereditary hemorrhagic telangiectasia

Organism: Homo sapiens
Source: Alliance of Genome Resources disease annotations
Evidence codes: IAGP association of genotype and phenotype; IDA direct assay; IEA electronic annotation; IEP expression pattern

A vascular disease characterized by the presence of multiple arteriovenous malformations that lack intervening capillaries and result in direct connections between arteries and veins.

Associated genes (7):
- ACVRL1 (activin A receptor like type 1): implicated, IAGP PMID:16752392; IAGP PMID:18543223; IAGP PMID:17219009; 2 more | implicated via orthology, IEA based on Acvrl1 (Mmu)
- SMAD4 (SMAD family member 4): implicated, IAGP PMID:16613914
- TGFB1 (transforming growth factor beta 1): marker, IEP PMID:15907823
- ENG (endoglin): implicated via orthology, IEA based on Eng (Mmu), eng (Dre) | implicated, IDA PMID:15375013; IAGP PMID:16542389; IAGP PMID:7894484; 5 more
- BMP10 (bone morphogenetic protein 10): implicated via orthology, IEA based on bmp10 (Dre)
- TNF (tumor necrosis factor): marker, IEP PMID:16611101
- GDF2 (growth differentiation factor 2): implicated, IAGP

Shown not to apply (1):
- ENG : not implicated, IAGP PMID:10899246

Identifier: DOID:1270
Synonyms: hereditary hemorrhagic telangiectasia of Rendu, Osler, and Weber; HHT; ORW Disease; Osler's disease; Osler disease; Osler-Rendu disease
Parent terms: is a autosomal dominant disease; is a telangiectasis; is a vascular hemostatic disease; is a Vascular Malformations
Child terms with annotated genes: juvenile polyposis-hereditary hemorrhagic telangiectasia syndrome (1)
